# L3MBTL3

Organism: Homo sapiens
Source: miEAA, TransmiR Transcription factors precursor

microRNAs (5):
hsa-mir-10396a, hsa-mir-3648-2, hsa-mir-4485, hsa-mir-663a, hsa-mir-8089
